# endoplasmic reticulum calcium ion homeostasis

Organism: Sus scrofa
Source: Gene Ontology annotations
Aspect: biological process
Evidence codes: IBA biological aspect of ancestor; IEA electronic annotation; ISS sequence or structural similarity

Any process involved in the maintenance of an internal steady state of calcium ions within the endoplasmic reticulum of a cell or between the endoplasmic reticulum and its surroundings.

Genes annotated directly (4):
- CLCC1 (chloride channel CLIC like 1): involved in, IBA; IEA
- HERPUD1 (homocysteine inducible ER protein with ubiquitin like domain 1): involved in, IBA; IEA
- SELENOK (selenoprotein K): involved in, IBA
- TMCO1 (transmembrane and coiled-coil domains 1): involved in, IEA; ISS; IBA

Genes annotated directly: involved in, IEA (7):
- WFS1 (wolframin ER transmembrane glycoprotein)
- PACS2 (phosphofurin acidic cluster sorting protein 2)
- KCNK16 (potassium two pore domain channel subfamily K member 16)
- ATP2A2 (ATPase sarcoplasmic/endoplasmic reticulum Ca2+ transporting 2)
- BAK1 (BCL2 antagonist/killer 1)
- PML (PML nuclear body scaffold)
- CCDC47 (coiled-coil domain containing 47)

Further genes annotated to more specific terms (3):
TGM2 RAP1GDS1 DMTN

Identifier: GO:0032469
Synonyms: calcium ion homeostasis in endoplasmic reticulum; calcium ion homeostasis in ER; endoplasmic reticulum calcium ion concentration regulation; ER calcium ion concentration regulation; ER calcium ion homeostasis; regulation of calcium ion concentration in endoplasmic reticulum
Parent terms: is a intracellular calcium ion homeostasis
Child terms with annotated genes: positive regulation of endoplasmic reticulum calcium ion concentration (1); negative regulation of endoplasmic reticulum calcium ion concentration (2); smooth endoplasmic reticulum calcium ion homeostasis (1)
